Organism: Rattus norvegicus
Source: miEAA, GO Annotations mature

microRNAs (17):
- rno-let-7g-5p
- rno-miR-1-3p
- rno-miR-101a-3p
- rno-miR-103-3p
- rno-miR-107-3p
- rno-miR-143-3p
- rno-miR-145-5p
- rno-miR-153-3p
- rno-miR-15b-5p
- rno-miR-181c-5p
- rno-miR-182
- rno-miR-1b
- rno-miR-21-5p
- rno-miR-221-3p
- rno-miR-222-3p
- rno-miR-29b-3p
- rno-miR-322-5p

microRNA set: miRNA-mediated gene silencing by inhibition of translation (GO:0035278)
